# SCHIZOPHRENIA 10

Organism: Homo sapiens
Source: DisGeNET, all sources
Class: Mental or Behavioral Dysfunction

Score below 0.1, mostly text-mined (10):
- MLC1 (modulator of VRAC current 1)
- ALPL (alkaline phosphatase, biomineralization associated)
- PRODH (proline dehydrogenase 1)
- SLC30A4 (solute carrier family 30 member 4)
- GRAMD4 (GRAM domain containing 4)
- VPS39 (VPS39 subunit of HOPS complex)
- PANX2 (pannexin 2)
- SCZD10 (schizophrenia disorder 10 (periodic catatonia))
- CERK (ceramide kinase)
- TMUB1 (transmembrane and ubiquitin like domain containing 1)

UMLS: C0543918
